Disease: Machado-Joseph disease type 2
Species: Homo sapiens
Database: GenCC gene-disease validity submissions
Identifier: MONDO:0017175

Genes (1):
- ATXN3 (ataxin 3): supportive (autosomal dominant, Orphanet)
